# macroautophagy (GO:0016236)

Organism: Caenorhabditis elegans
Source: WormEnrichr library GO Biological Process AutoRIF
Set type: genes linked to the term through PubMed papers that mention both

Genes (51):
- eat-3 (Dynamin-like GTPase OPA1, mitochondrial)
- rab-5 (small monomeric GTPase)
- sod-2 (Superoxide dismutase)
- ctl-3 (Catalase)
- fzo-1 (Transmembrane GTPase fzo-1)
- lgg-1 (Protein lgg-1)
- mev-1 (Succinate dehydrogenase cytochrome b560 subunit, mitochondrial)
- arl-8 (ADP-ribosylation factor-like protein 8B)
- atg-7 (Ubiquitin-like modifier-activating enzyme ATG7)
- ins-18 (INSulin related)
- anmt-1 (Nicotinamide N-methyltransferase)
- dkf-1 (Serine/threonine-protein kinase dkf-1)
- let-363 (Target of rapamycin homolog)
- pha-4 (Defective pharyngeal development protein 4)
- bec-1 (Beclin homolog)
- lipl-6 (Partial AB-hydrolase lipase domain-containing protein)
- D1086.10 (DUF281 domain-containing protein;Salivary glue protein Sgs-3-like)
- epg-7 (Autophagy-related protein 11 C-terminal domain-containing protein)
- vps-34 (Phosphatidylinositol 3-kinase catalytic subunit type 3)
- lgg-2 (Protein lgg;Protein lgg-2)
- aak-2 (5'-AMP-activated protein kinase catalytic subunit alpha-2)
- sqst-1 (ZZ-type domain-containing protein)
- ikke-1 (Inhibitor of nuclear factor kappa-B kinase epsilon subunit homolog 1)
- tax-6 (Serine/threonine-protein phosphatase 2B catalytic subunit)
- tir-1 (ADP-ribosyl cyclase/cyclic ADP-ribose hydrolase;NAD(+) hydrolase tir-1;Sterile alpha and TIR motif-containing protein 1)
- mel-26 (Protein maternal effect lethal 26;Protein roadkill)
- daf-16 (Forkhead box protein O)
- mxl-2 (Max-like protein homolog 2)
- smcr-8 (Guanine nucleotide exchange protein smcr-8)
- hlh-30 (Helix-loop-helix protein 30)
- ced-10 (Ras-related protein ced-10)
- daf-2 (Insulin-like receptor subunit beta;Protein kinase domain-containing protein;receptor protein-tyrosine kinase)
- xpo-1 (Exportin-1 C-terminal domain-containing protein;Importin N-terminal domain-containing protein)
- rab-7 (Ras-related protein Rab-7a)
- nhr-62 (NR LBD domain-containing protein;Nuclear hormone receptor family member nhr-62)
- pgl-1 (Guanyl-specific ribonuclease pgl-1)
- skn-1 (BZIP domain-containing protein;Protein skinhead-1)
- nprl-2 (Nitrogen permease regulator 2)
- kin-1 (cAMP-dependent protein kinase catalytic subunit)
- snx-6 (PX domain-containing protein;Sorting nexin/Vps5-like C-terminal domain-containing protein)
- oxi-1 (Ubiquitin-protein ligase E3B)
- pmk-1 (Mitogen-activated protein kinase pmk-1)
- epg-2 (Ectopic P granules protein 2)
- nlp-29 (QWGYGGY-amide)
- mtl-1 (Metallothionein-1)
- pdr-1 (E3 ubiquitin-protein ligase parkin;RBR-type E3 ubiquitin transferase;Ubiquitin-like domain-containing protein)
- hsp-16.2 (Heat shock protein hsp-16.2;SHSP domain-containing protein)
- alfa-1 (ALS/FTD Associated gene homolog)
- npr-12 (G-protein coupled receptors family 1 profile domain-containing protein)
- sepa-1 (Protein sepa-1)
- pgl-3 (Guanyl-specific ribonuclease pgl-3)
